Organism: Mus musculus
Source: Gene Ontology annotations
Aspect: cellular component
Evidence codes: ISO sequence orthology

Genes annotated directly (1):
- Map2 (microtubule-associated protein 2): located in, ISO

GO term: apical distal dendrite
Any dendrite in a dendritic tree that emerges near the apical pole of a neuron, and which is farthest away from the neuronal cell body (the soma).
Identifier: GO:0150014
Parent terms: is a apical dendrite; is a distal dendrite
